# PyrR iModulon

Organism: Mycobacterium tuberculosis H37Rv
Source: iModulonDB, dataset modulome
Method: independent component analysis of an RNA expression compendium
Expression variance explained: 1.69%

Member genes:
- Rv0071: maturase [Replication, recombination and repair]
- Rv0072: glutamine ABC transporter permease [Defense mechanisms]
- Rv0073: glutamine ABC transporter ATP-binding protein [Defense mechanisms]
- Rv0826: hypothetical protein [Function unknown]
- Rv1573: phage protein
- Rv1574: phage protein
- Rv1575: phage protein
- Rv1576c: phage capsid protein [Function unknown]
- Rv1577c: phage prohead protease [Function unknown]
- Rv1578c: phage protein [Replication, recombination and repair]
- Rv1579c: phage protein
- Rv1580c: phage protein
- Rv1581c: phage protein
- Rv1582c: phage protein [Replication, recombination and repair]
- Rv1583c: phage protein [Function unknown]
- Rv1584c: phage protein
- Rv1585c: phage protein
- Rv1586c: phage integrase [Replication, recombination and repair]
- wag22 (Rv1759c): PE-PGRS family protein Wag22
- Rv1760: diacylglycerol acyltransferase [Lipid transport and metabolism]
- Rv1761c: hypothetical protein [Function unknown]
- Rv1762c: hypothetical protein [Function unknown]
- Rv2017: transcriptional regulator [Amino acid transport and metabolism]
- Rv2077c: transmembrane protein
- PE22 (Rv2107): PE family protein PE22 [Lipid transport and metabolism]
- PPE36 (Rv2108): PPE family protein PPE36 [Cell motility]
- Rv2159c: hypothetical protein [Post-translational modification, protein turnover,and chaperones]
- PPE39 (Rv2353c): PPE family protein PPE39
- Rv2478c: hypothetical protein [Replication, recombination and repair]
- vapC17 (Rv2527): ribonuclease VapC17 [Function unknown]
- Rv2658c: prophage protein
- Rv2659c: prophage integrase [Replication, recombination and repair]
- Rv2818c: CRISPR-associated protein Csm6 [Function unknown]
- Rv2819c: CRISPR type III-associated RAMP protein Csm5 [Replication, recombination and repair]
- Rv3143: response regulator [Signal transduction mechanisms]
- Rv3322c: methyltransferase [Translation, ribosomal structure and biogenesis]
- moaX (Rv3323c): MoaD-MoaE fusion protein MoaX [Coenzyme transport and metabolism]
- moaC3 (Rv3324c): cyclic pyranopterin monophosphate synthase accessory protein [Coenzyme transport and metabolism]
- spoU (Rv3366): tRNA/rRNA methylase SpoU [Translation, ribosomal structure and biogenesis]
- vapB47 (Rv3407): antitoxin VapB47 [Cell cycle control, cell division, chromosome partitioning]
- vapC47 (Rv3408): ribonuclease VapC47 [Function unknown]
- bpoA (Rv3473c): peroxidase BpoA [Lipid transport and metabolism]
- Rv3829c: dehydrogenase [Secondary metabolites biosynthesis, transport, and catabolism]
- Rv3831: hypothetical protein [Function unknown]

Regulator: pyrR
Function: Transcription factor that regulates the expression of pyrimidine nucleotide operons
Category: Nucleic Acids
Overlap with the known regulon: precision 0%, recall 0%
